Organism: Rattus norvegicus
Source: Alliance of Genome Resources disease annotations
Evidence codes: IEA electronic annotation

Associated genes (1):
- Cfap276 (cilia and flagella associated protein 276): implicated via orthology, IEA based on Cfap276 (Mmu)

Further genes annotated to more specific terms (13):
- Gdap1 (ganglioside-induced differentiation-associated-protein 1)
- Inf2 (inverted formin 2)
- Fhdc1 (FH2 domain containing 1)
- Mx1 (MX dynamin like GTPase 1)
- Yars1 (tyrosyl-tRNA synthetase 1)
- Gbf1 (golgi brefeldin A resistant guanine nucleotide exchange factor 1)
- Mpz (myelin protein zero)
- Cox6a1 (cytochrome c oxidase subunit 6A1)
- Dnm2 (dynamin 2)
- Nefl (neurofilament light chain)
- Plekhg5 (pleckstrin homology and RhoGEF domain containing G5)
- Gnb4 (G protein subunit beta 4)
- Kars1 (lysyl-tRNA synthetase 1)

Disease: Charcot-Marie-Tooth disease intermediate type
A Charcot-Marie-Tooth disease characterized by motor conduction velocities above and below 38 m/s.
Identifier: DOID:0050543
Synonyms: Charcot-Marie-Tooth, intermediate
Parent terms: is a Charcot-Marie-Tooth disease
Child terms with annotated genes: Charcot-Marie-Tooth disease dominant intermediate G (1); Charcot-Marie-Tooth disease dominant intermediate B (2); Charcot-Marie-Tooth disease recessive intermediate C (1); Charcot-Marie-Tooth disease dominant intermediate C (1); Charcot-Marie-Tooth disease dominant intermediate D (1); Charcot-Marie-Tooth disease recessive intermediate A (1); Charcot-Marie-Tooth disease dominant intermediate A (1); Charcot-Marie-Tooth disease recessive intermediate D (1); Charcot-Marie-Tooth disease recessive intermediate B (1); Charcot-Marie-Tooth disease dominant intermediate E (2); Charcot-Marie-Tooth disease dominant intermediate F (1)
